Structure: abdominal segment 7 anterior compartment
Species: Drosophila melanogaster
Database: Alliance of Genome Resources curated wild-type expression
Description: Any embryonic segment anterior compartment (FBbt:00111533) that is part of some abdominal segment 7 (FBbt:00000028).
Identifier: FBbt:00007620
Parent terms: is a embryonic segment anterior compartment; part of abdominal segment 7; part of parasegment 12

Genes expressed here (1):
- T48 (Transcript 48): (embryonic stage 14, RNA in situ) PMID:1979146
